# response to vitamin K

Organism: Danio rerio
Source: Gene Ontology annotations
Aspect: biological process
Evidence codes: IEA electronic annotation

Any process that results in a change in state or activity of a cell or an organism (in terms of movement, secretion, enzyme production, gene expression, etc.) as a result of a vitamin K stimulus.

Genes annotated directly (2):
- bglap (bone gamma-carboxyglutamate protein): involved in, IEA
- bglapl (bone gamma-carboxyglutamate (gla) protein, like): involved in, IEA

Further genes annotated to more specific terms (1):
postnb

Identifier: GO:0032571
Parent terms: is a response to vitamin; is a response to ketone
Child terms with annotated genes: cellular response to vitamin K (1)
